GO term: UDP-glucose 4-epimerase activity
Species: Macaca mulatta
Database: Gene Ontology annotations
Description: Catalysis of the reaction: UDP-glucose = UDP-galactose.
Identifier: GO:0003978
Parent terms: is a racemase and epimerase activity, acting on carbohydrates and derivatives
Aspect: molecular function
Evidence codes: IBA biological aspect of ancestor; IEA electronic annotation

Genes annotated directly (1):
- GALE (UDP-galactose-4-epimerase): enables, IEA; IBA
